Pancreas_Rosero10_1018genes
Homo sapiens, GeneSigDB

Additional File 5. A total of 1018 genes were identified as potential targets by both predictive algorithms. The table shows the target gene expression profile at each gestational period

Tissue: Pancreas
Study organism: Human
Platform: affy_U133Plus2
Source paper: PMID 20860821, TableS51

Genes (792):
ASXL2, PPCS, STRIP1, RHOH, ZDHHC8, ALDH3B1, NUMBL, ORMDL3, PDCD2, TBC1D10C, QNG1, TCF7, ADORA1, NUP210, DVL1, CSNK1A1, RPS6KA5, UGP2, NDRG3, REL, CACNA1D, IDI2, COX10, SYN2, PHKB,
GGA1, TSPAN9, NR5A2, SLC22A17, RTTN, SHANK3, PTPRN, TSHZ1, CAPN12, ZNF710, AGO2, SLC2A9, APOD, C18ORF21, SEMA4B, PRLR, FXYD3, SMARCA4, KRT1, CXCL10, PRR13, UPK1B, EPN1, FBXL3, PGPEP1,
DNAJB13, SEPTIN8, PTPN4, KHDRBS3, CAPZB, GRK5, ZNF580, RAD50, CEP170B, COQ10A, EMC1, SLC31A1, TSPYL5, ABCC3, SH3BP2, MRPL24, ALB, GPC3, ZFYVE21, PIGO, ANG, RAB3IP, PCDHB14, LTV1, DNPEP,
CHRNB1, FOXK1, TAGAP, PATJ, CDC42BPB, TAF5, NSMF, SHB, BLOC1S4, TRIM14, MRPL28, RAB11FIP5, SCML4, DHTKD1, HIP1R, ENTPD6, BRD2, WWC3, SLC52A2, LTAP1, ATN1, ERICH5, MCM6, MYO5A, NR4A1,
PSMA4, CA2, LCK, TSHZ3, RIOK3, IPO7, ILDR1, CCDC92, GLO1, PTPRN2, RFX1, ZNF479, CPNE5, KLHL27, SPIB, IL22RA1, IRF1, PLA2G1B, BLOC1S1, KIAA0513, TMPRSS6, FZR1, SPR, PTPRC, TBX19,
SIRT6, RHCE, ALPK1, NPLOC4, BCL2L12, BCL2L11, PLCB1, ZNF700, WDR59, BPHL, SNAP25, LMTK1, TATDN1, ARIH2, CLCNKB, IKBKB, RGN, COL11A2, FBP1, CNOT4, PRRG4, EGLN1, KMO, SLC35H1, SCNN1A,
MET, TYW1, RAB5IF, ABTB3, MAP3K9, KCNMB2, FBXL17, FAM222A, MBD2, TBX6, PRKCSH, SLC25A4, CCL4, COG6, PCDH12, FAM3B, ANGPTL1, CYB561, IQCE, RSBN1, FAP, NFKB1, MBNL2, DNAAF5, EPHA1,
FAM117A, ZCCHC4, DMXL2, CAMSAP3, CD200, EPN3, PIK3C2A, ZFP3, SREBF2, PTPN18, MYRF, IL16, ATP8B2, MRC1, TENT2, CREG1, HLA-C, TMED3, BLK, WNK2, CD82, PRKAR2A, REG3G, SUCLA2, HSPA4L,
THTPA, ZSCAN32, STAG2, ZDHHC13, CCR7, STXBP5L, FGFR1, DACT2, UCHL1, DTX1, RAP2C, KIF3A, ITGB2, AMPD3, MAN2B2, SUCLG2, TNFAIP2, SESN2, CCKBR, SIT1, TCN2, ZC3H14, ENSA, TFF3, CD40,
TSPOAP1, PJA1, UHRF1, NIPA2, GABBR1, HLA-B, ARHGEF3, SSTR2, CALB2, ENPP3, CDIP1, CCT6A, NUDT16L1, DENND4C, HDC, TMEM50B, SPATA2, CHD9, RNF7, CRIPT, CLUH, ACOT7, DGKZ, BCL2L14, MGAT4A,
RASSF2, BKGD, MUC6, DGCR2, KCNK10, PARN, ZNF583, SFTPB, NKAPD1, CDC23, RAB32, CDKN3, GALM, NMB, B4GALT3, ZBTB10, ABHD12, CAMK1D, PIK3R2, CRTAP, RIPOR1, YIPF2, SERPINI1, STC1, POLR3H,
PPIC, SYNE2, PLAC8, TOMM7, ZNF706, TAGLN3, SLC35B1, NMI, PLCG2, SPIN3, FGD5, CAPN1, MTARC2, THBS2, ROGDI, RND3, MAPK9, MGAT5, SUSD1, REPS2, SIRT7, INSM1, LRCH3, RNF103, GRSF1,
HDAC11, BAG2, MRAS, C1QTNF5, HIVEP2, MAG, PLCL2, MTRR, OLFM1, CTSC, BRWD1, GLB1, CD84, CCDC191, PLEKHA1, CXCL9, CEP72, SATL1, ANXA13, AGMAT, TRIM10, CD34, NUP58, KCNMA1, ERO1A,
TCEAL2, WDFY1, DENND1C, AQP8, S100A14, ASB1, MINDY1, COLEC12, DDX6, TMEM17, INPP4B, PTP4A1, CASP8, OPTN, MSI2, USP20, NFIA, STK32C, FBXW7, RASGRP2, RPN1, BBLN, ARID4A, BMP2K, IL27RA,
EPB41, SUMF2, PLCXD2, APOBEC2, UNC13B, RALGPS1, CYP8B1, TMEM74, C1orf210, ATP6V1B2, SMPD1, PARP2, ZNF23, KLC4, IFRD2, ARHGEF5, PGCKA1, APOB, WIF1, LHX3, CLIC5, ARHGAP29, HERC6, MAZ, LAS1L,
RPP14, EPHA10, CDCA2, ATF5, ZCCHC8, KBTBD2, CLCN3, BACH2, TTLL12, SKIL, TP53I13, SLC35G2, EPS8L2, POLQ, ENTPD1, TPD52, IDH3A, TNFAIP6, PDZD11, DENND4B, CPSF1, AQP1, CAB39L, BACE2, GLB1L,
PIK3C3, FXYD5, ZNF468, NDRG2, ARHGAP45, DNAAF4, SREBF1, GNAI2, TMPRSS13, CRYL1, PHF6, E2F3, CPSF4, MAP2K1, MYO1C, ST14, MARCHF8, FGL2, GALNT6, GRPR, DHRS4, CENPA, HOXD1, SUPT6H, TNS1,
GATA2, PKIB, S100A9, ZFYVE19, WDR1, ABCA2, SIPA1L2, CAMKV, SLC12A6, PXN, RAMP1, SLC39A3, CRLF3, RPS6KA4, SIRT2, SERPINA5, KCTD1, CD8A, MAP3K13, CLK3, TMEM39A, ATOSB, ATG10, LYSMD2, ST8SIA3,
STRN3, TJP2, PCYT2, SLC22A5, ASRGL1, TERF2, TJAP1, ZNF10, CKMT1A, HR, MCM3, ATP13A2, RFLNB, MIMS2, DIRAS3, CD48, BPNT1, GGT6, TM7SF2, SH2D3C, BANK1, SLCO2B1, ZNF24, CSNK1D, MAGI1,
BRD4, TRIP6, GSTT1, DMPK, PITPNC1, TOR1B, REG3A, MAP3K5, MAML3, CPA3, PIPOX, PLA2G4B, PDK4, MPP7, IL17RA, LPXN, VPS53, PRIMA1, FUT6, SLC26A11, LOX, ITGA2, CD79B, ZNHIT3, MOAP1,
TGOLN2, NEIL1, ITK, PLEKHG5, WDFY2, LDB1, SC5D, PRR11, MUC13, EEF2K, ZNRF2, CLPB, GRK2, SETDB2, DCP1B, KAZALD1, SLC9A1, SAP130, PPP2R2B, DUS1L, NXT2, PPM1K, ANKRD44, SPTLC1, GPR6,
DBNDD2, SPRR4, BRMS1L, PSMC6, FLOT1, PWWP3B, AQP3, PCYT1B, KL, RNF125, GSN, THBS4, ZFP91, PGLYRP4, VAMP8, DUSP18, ADAM21, RDX, POLR2L, ZNF654, COL4A2, PHC3, S100A4, IQSEC2, MAP2K3,
SEC23B, COXFA4L3, STAT4, PDLIM1, RASSF3, TRADD, RYK, SYTL1, HTATIP2, GATAD1, USP35, PDE4C, BCAN, COPRS, KIFC2, LONRF3, MAGI3, KIFC3, ECHDC1, GDPD1, CHEK1, REEP4, SNX22, TMED5, MIDN,
CNKSR1, DHCR7, FAM3A, MED28, MADD, TOM1L2, TMEM116, THOC7, PKN2, PDCD4, LAIR1, RCCD1, PACS2, MXRA5, PGF, TKFC, TBC1D10B, TTF1, SLC12A1, GATD1, RABL6, C1GALT1, PALMD, VPS13A, SELENOW,
SLC6A13, PRAF2, MGST1, PTBP3, ITGA7, SLC5A5, GKAP1, DPYSL5, CHGA, AGPAT2, PDGFRL, SESN1, CRIP1, SDHC, MAPK13, CD37, EVI2B, SLC7A1, TNFRSF14, UCK1, STK33, CTDSP1, COQ4, TGFBI, GOLGA2,
GNG7, SFRP5, TAFAZZIN, ART1, ARHGEF9, DRC3, BTBD9, HCLS1, EXT2, GAPVD1, ASB8, ATP8B1, ADCK1, DPYSL4, APH1A, SLC3A1, BOC, ALS2, CCDC57, NRF1, FRY, PAPPA2, KIF23, FZD6, ACOX1,
ZNF430, DHRS7B, FLCN, TSPAN8, PSG9, PTCRA, BNIP3, HAGH, IGF2, CHMP4C, FUCA1, SECISBP2, IFRD1, TCL1A, PPP1CB, OAT, ZNF669, ARF5, FGD2, WNT6, CYLD, ZFPM2, WIZ, ZXDC, DNAJC12,
THRA, ZNF271P, SLC1A4, TSPAN31, SLC2A11, TEPSIN, C7orf25, ARV1, PPP1R16A, PAK1IP1, TIMM22, SEZ6L2, APBB1IP, SYNJ2BP, ASB9, MIA2, PLCH1, MLLT6, MBD3, PTPN1, CTSK, PPARD, PHACTR4, PIP5K1B, RIPK3,
SIRAL1, MAN2A1, F2RL1, HIRA, RAB17, MAP2K5, SLBP, ST6GALNAC5, ABCC6, XK, RAPGEF5, ACO1, LYST, ZNFX1, LRRFIP2, TIGD2, RIGI, THOC2, MEN1, UBTF, DNASE2, TAF15, PRRG1, LMAN1, CD58,
NOTCH4, TES, CD79A, PLLP, PKP3, SMARCA2, VEGFB, BTD, SEC23A, FAAP100, ITM2A, MT1H, PEX16, KLHL18, ESRRA, DBT, PECR, CPOX, STARD10, GRIN2C, LEFTY2, OSGEP, CAMK2D, CASR, PIM3,
NME6, GNL3L, SUGT1, CLDN6, EML2, ZNF274, KLK7, B2M, SH2D3A, DOCK9, ARHGEF1, GABBR2, GALNT10, KREMEN1, GET1, TPM3, RAMP3, IPO13, CLK2, NELFA, CDIPT, SLC45A3, HPGD, LAMP2, PEX14,
SULF2, SLC35E1, ZNF236, BNC2, SLC25A37, RGS1, PTPN23, MDH1B, CFLAR, EXOSC6, MRGBP, PRSS8, CHRM5, HEMGN, EGR4, RAI2, MRPS2
